# HUSH complex

Organism: Mus musculus
Source: Gene Ontology annotations
Aspect: cellular component
Evidence codes: IEA electronic annotation; ISO sequence orthology; ISS sequence or structural similarity

A protein complex that mediates transcriptional silencing of mobile genetic elements, such as retroviruses and transposable elements. In human, it is composed of TASOR, PPHLN1 and MPHOSPH8.

Genes annotated directly (3):
- Mphosph8 (M-phase phosphoprotein 8): part of, ISS; IEA; ISO
- Tasor (transcription activation suppressor): part of, ISS; IEA; ISO
- Pphln1 (periphilin 1): part of, ISS; ISO

Identifier: GO:0140283
Parent terms: is a chromatin silencing complex
